Organism: Mus musculus
Source: MSigDB 2026.2.Mm, Mammalian Phenotype Ontology

Members (7):
- C9 (complement component 9)
- Cd55 (CD55 molecule, decay accelerating factor for complement)
- Cfb (complement factor B)
- Cfp (complement factor properdin)
- Ighm (immunoglobulin heavy constant mu)
- Jchain (immunoglobulin joining chain)
- Prkdc (protein kinase, DNA activated, catalytic polypeptide)

Gene set: MP_IMPAIRED_COMPLEMENT_CLASSICAL_PATHWAY
abnormal function of the plasma protein cascade triggered by antigen:antibody complexes
Exact source: MP:0002473
